Organism: Mus musculus
Source: miEAA, GO Annotations indirect mature

microRNAs (1):
mmu-let-7b-5p

microRNA set: inner dynein arm (GO:0036156)
